RING-like zinc finger domain binding
Rattus norvegicus, Gene Ontology annotations

Binding to a RING-like zinc finger domain domain of a protein. The RING-like domain is a zinc finger domain that is related to the C3HC4 RING finger domain.

Identifier: GO:0071535
Parent terms: is a protein domain specific binding
Aspect: molecular function
Evidence codes: ISO sequence orthology

Genes annotated directly (3):
- Bmi1 (BMI1 proto-oncogene, polycomb ring finger): enables, ISO
- Rnf2 (ring finger protein 2): enables, ISO
- Ube2i (ubiquitin-conjugating enzyme E2I): enables, ISO
